GO term: positive regulation of cardiac muscle tissue regeneration
Species: Homo sapiens
Database: Gene Ontology annotations
Description: Any process that activates or increases the frequency, rate or extent of cardiac muscle tissue regeneration.
Identifier: GO:1905180
Synonyms: up regulation of cardiac muscle tissue regeneration; up-regulation of cardiac muscle tissue regeneration; upregulation of cardiac muscle tissue regeneration
Parent terms: is a positive regulation of developmental growth; is a regulation of cardiac muscle tissue regeneration
Regulates: positively regulates cardiac muscle tissue regeneration
Aspect: biological process
Evidence codes: ISS sequence or structural similarity

Genes annotated directly (2):
- MIR590 (microRNA 590): involved in, ISS
- MIR199A1 (microRNA 199a-1): involved in, ISS
